Organism: Mus musculus
Source: Enrichr library Allen Brain Atlas
Set type: genes expressed above or below the brain average in a brain structure
Resource: http://www.brain-map.org/

Up-regulated or higher (301):
Abca8b, Abcb10, Abhd15, Abl1, Acaa2, Adcy5, Adgra2, Adora2a, Akap1, Ankfn1, Ap4s1, Ar, Araf, Arhgap19, Armc9, Arx, Ascc2, Bnc1, Aven, Banf1, Bcl3, Bcorl1, Blcap, Blnk, Bmp3,
C10ORF90, C11ORF96, C11ORF97, C17ORF49, C1ORF123, C1ORF86, Calml4, Camk1g, Catsperb, Cd80, CDK11A, Cdo1, Cep55, Cfap65, Chchd6, Chmp1b, Cldn14, Clip4, Cnih3, Col6a1, Col9a3, Cpa3, Cpne2, Cpne5, Cpsf3,
Crhr2, Crnkl1, Cryzl1, Csf3r, Csrnp2, Cwc22, CYP3A5, Dab2ip, Ddx27, DEFB116, Dgkb, Dhx34, Diablo, Dkc1, Dlx6, Dnajc24, Doc2b, Dock10, Dpy19l3, Drp2, Drd1, Drd2, Dzip1l, E2f3, Ecel1,
Efna1, Efnb1, Efs, Eif2ak3, Emx2, Ephx2, Exd1, Exosc2, F13a1, F5, Fam110c, Fbxo46, Fgd2, Fgf14, Filip1, Flt3l, Fndc3a, Folr1, Fxyd1, Fzd10, Gabrg1, Gad1, Gad2, Gas2l3, Gcm2,
Gdf1, Gemin4, Ghrl, Glt8d1, Gmip, Gnal, Gpr101, Gpr171, Gpr83, Gpr88, Gprin3, Gps2, Gstz1, H1f8, Helb, Higd1b, Htr1b, Htt, Id4, Ikzf3, Ilf2, Insyn2a, Irak4, Itgb2, Junb,
Kazn, Kcnh6, Elk3, Kcnip2, Kcnk18, Kif23, Kif26a, Kin, Klf5, Klf8, Klk9, Kptn, Lag3, Lamb3, Lancl2, Lcmt1, Lmo7, Lpcat3, Lsm6, Lss, Lypd1, Man1a, Mbtd1, Meaf6, Mef2b,
Mertk, MGC50722, Mindy4, Mphosph6, Mms19, Myh14, Nagk, Nat14, Ncf2, Necab1, Nfu1, Npat, Npc2, Nras, Nudcd3, Nxnl1, Nxph2, Or11h6, Or51i1, OR7C2, Otof, Otulinl, Otx2, Ovgp1, Oxtr,
P2rx7, P2ry12, Pard3, Pax6, Pbx3, Pcgf1, Pde10a, Pdyn, Penk, Pgbd1, Phc1, Pif1, Pla2g5, Plekhf2, Plscr3, Plxna2, Pmepa1, Pnmt, Polr2k, Ppp1r1b, Ppp1r2, Ppp1r9a, Prlr, Prph2, Prr15,
Prr3, Prrx1, Ptpdc1, Ptpn6, Ptprc, Pttg1ip, Rarb, Rasd2, Rasgrp2, Rbsn, Rcn1, Rcsd1, Rgl1, Rgs2, Rgs9, Ric8b, Riok3, RNASET2, Ror1, Rph3al, Rpl21, Rprd1a, Rps6ka2, Rps6ka5, Rsph4a,
Runx3, Saa1, Samd7, Scml4, Scn5a, Selplg, Serpina6, Sesn3, Shmt1, Siglecg, Slc15a1, Slc22a14, Slc26a2, Slc2a10, Slc30a7, Slc35d3, Slc5a3, Slco2b1, Slk, Smarcd3, Snai2, Snrnp27, Snu13, Sox8, Spg21,
Spink8, Ssbp2, Ssh2, Ssr3, Stim1, Stk26, Stra8, Strn, Sulf1, Sytl5, Tac2, Tacr1, Tceal5, Tecta, Tekt4, Tgm6, Thap11, Thbs3, Thoc3, Tmem138, Tmem237, Tmem72, Tmem9, Tmprss7, Tnc,
Tomm70a, TP53BP2, Traf1, Traip, Trim35, Trmt2a, Trp53i11, Trpc4ap, Trub1, Tsnax, Twf2, Txndc5, Ulbp1, Vps54, Wfdc2, Wfdc5, Wfs1, Xpo7, Xpr1, Xrcc6, Zfp473, Zfp523, Zfp667, Zfp830, Zfp92,
ZNF280B

Down-regulated or lower (300):
Kcnip1 Adad2 Eddm3b Phospho2 Gtse1 Tmf1 Hepacam2 Rad51ap1 Gch1 Kcnj8 Urod Vav1 Rgs9bp Lamtor3 Ddx11 Pex13 Ppp1r3f C9ORF41 SIAH1 Pou2f3 Dhrs7c LOC102723899 Tpcn2 Pcdhac1 Reg3g
Rasip1 Smc1a Cyp1b1 Casp9 Ctrl Tpra1 Gpr179 TPD52L3 Anxa5 Rbbp5 Folr2 Tespa1 Nkiras2 B4galnt2 Plscr5 Lair1 Aifm1 Kdm2b Pak4 Cabp4 Tmem169 Scp2 Rad17 Thap1 Pacsin3
Elmod2 Spry4 Ccl17 Layn Mmp7 Rbm27 Mul1 REG1A Epyc Igbp1 Nt5c1a Lgsn C1ORF174 Fabp12 Klf15 Golgb1 Hck Krtcap3 Hes3 Zfp74 Lztfl1 Taf9b Chrna3 Vwce Invs
Traf5 Zbtb25 Tmem89 Cdk15 Hus1 Psmb10 B3gnt5 Cd14 Mab21l2 Or10v1 Smarcd2 Hacd1 Irx4 Prodh2 Psenen Cog8 Pla2r1 Tonsl Sfn Slc26a3 Brf2 NAT6 Snx19 Nfatc1 Arhgap12
Sall4 Lrrc20 Spag1 Hormad1 Klhl1 Dgat1 Vasp S100a4 Ubqlnl Hoxb6 Sigirr Arhgef10l Myh13 Pdik1l Rpp30 Sufu Mmp3 Tnni3 Tfap2d Ngrn Atp7b Tmem61 Mkrn2 Lrrc8c Anxa4
Ubxn2a ZNF251 Mier1 Ints4 Kcnip4 Kdm4d Fcrla Pign Cyb5d1 Lrig3 Stambpl1 Nos2 Incenp Pym1 Ncf4 Pdcd2l Coxfa4l2 Pld5 Sftpc Slc25a39 Cdh12 Samd10 Rprd1b Zfp276 Plcb4
Irf7 PTPN20B Tektl1 C15ORF52 Hs3st3a1 Prpsap2 Myf5 Srprb Suox Wdhd1 Pfdn4 Oxa1l Caprin2 Abt1 Clcn7 Cdkn2b Ggct Bend5 Cntn6 Fam78b Ibsp Ccdc120 Zfp622 Tstd2 Mapkap1
Dlx5 Adgre5 Decr1 C7ORF62 Vash2 Tmem80 Jkamp Slain2 Cdc26 Spz1 Nubp2 Fam163a Zcchc17 Usp39 Ctif Spice1 Pgghg Fut7 Emp3 Cdk2ap2 Or10q1 Ppp3r2 Rgmb Ephb3 Ccne2
Trim29 Creb3l1 Rabgap1 Agtrap Tll2 Uap1 Ubash3a Gdf15 Tmem121 Apoc2 Poldip2 Zfand2a Tubgcp6 Pus7l Atpaf2 Mxd3 Plekhm3 Or52b4 Ufc1 Rab33a Fmo3 Hao1 Mkrn3 Eif2s2 Cox7b
Chchd1 Cpne1 St18 Sox15 Sfrp2 Scand1 Clock Ighmbp2 Uap1l1 Ppp4c A1bg Kcne5 Hoxa10 ZNF449 Ermp1 Shcbp1 Il15ra Ttll12 Tcf7l1 Mia2 ZNF267 Styxl1 Pappa2 Trim68 Atg4a
Ttn Carmil2 Fcgr2b Gjb6 Rab38 Slc7a6os Zfp750 Axin1 Tspan6 Phospho1 Mpzl2 Tomm40l Sowahb Kcnj11 Prrx2 Ttf2 Lpcat1 Dlgap5 Pglyrp2 C2ORF49 Psmg3 Vars1 CXORF23 Riok1 Crlf2
Timm10 Fam170b Lctl Scrt2 Aicda Bpifa1 Lrp2bp Rnf144a Pik3c2g Sox6 Cetn3 Nup42 Zbtb5 Sass6 Chtf18 Ythdf2 Grhl2 Slc61a1 Myc Hivep1 Gpr65 Whamm Zbtb7b Erc1 Dcun1d4

Gene set: amygdalo-striatal transition
